Organism: Homo sapiens
Source: Orphanet rare diseases and associated genes

Associated genes (1):
- CHMP1A (charged multivesicular body protein 1A): disease-causing germline mutation(s) (loss of function), PMID:23023333

Disease: Pontocerebellar hypoplasia type 8
Pontocerebellar hypoplasia type 8 (PCH8) is a novel very rare form of pontocerebellar hypoplasia characterized clinically by progressive microencephaly, feeding difficulties, severe developmental delay, although walking may be achieved, hypotonia often associated with increased muscle tone of lower extremities and deep tendon reflexes, joint deformities in the lower extremities, and occasionally complex seizures. PCH8 is caused by a loss-of-function mutation in the CHMP1A gene. MRI demonstrates a pontocerebellar hypoplasia with vermis and hemispheres equally affected and mild to severely reduced cerebral white matter volume with a fully formed very thin corpus callosum.
Identifier: ORPHA:324569
Parent terms: is a Pontocerebellar hypoplasia
